GOBP_REGULATION_OF_POTASSIUM_ION_TRANSMEMBRANE_TRANSPORT
Homo sapiens, MSigDB 2026.2.Hs, GO biological process

regulation of potassium ion transmembrane transport

Exact source: GO:1901379

Members (64):
ADAM23, AKAP6, AKAP7, AMIGO1, ANK2, ANK3, ANO6, ATP1B1, ATP1B2, ATP1B3, BIN1, CACNA1D, CAV1, CAV3, CD63, DLG1, DPP10, DPP6, FHL1, FLNA, GNB2, KCNAB1, KCNAB2, KCNAB3, KCNC1,
KCNC2, KCNE1, KCNE2, KCNE3, KCNE5, KCNG1, KCNG3, KCNG4, KCNH2, KCNIP1, KCNIP2, KCNIP3, KCNIP4, KCNJ2, KCNN2, KCNN4, KCNQ1, KCNRG, KCNS1, KCNS2, KCNS3, LGI1, MIR103A1, MIR21, MIR212,
MIR26A1, MIR29B1, MIR30D, NEDD4, NEDD4L, NOS1AP, NPPA, OPRK1, OXSR1, RGS4, STK39, WNK4, WWP2, YWHAE
